Set: Cellular Response to Acetylcholine (GO:1905145)
Species: Homo sapiens
Database: Enrichr library GO Biological Process 2026
Set type: genes annotated to a Gene Ontology biological process
Resource: http://www.geneontology.org/

Genes (27):
- CHRNA9 (cholinergic receptor nicotinic alpha 9 subunit)
- CHRNA1 (cholinergic receptor nicotinic alpha 1 subunit)
- LYPD1 (LY6/PLAUR domain containing 1)
- LY6G6D (lymphocyte antigen 6 family member G6D)
- CHRNA4 (cholinergic receptor nicotinic alpha 4 subunit)
- CHRNA10 (cholinergic receptor nicotinic alpha 10 subunit)
- CHRNA5 (cholinergic receptor nicotinic alpha 5 subunit)
- CHRM3 (cholinergic receptor muscarinic 3)
- LY6H (lymphocyte antigen 6 family member H)
- CHRNA3 (cholinergic receptor nicotinic alpha 3 subunit)
- CHRNB2 (cholinergic receptor nicotinic beta 2 subunit)
- CHRNA6 (cholinergic receptor nicotinic alpha 6 subunit)
- CHRNG (cholinergic receptor nicotinic gamma subunit)
- CHRNE (cholinergic receptor nicotinic epsilon subunit)
- CHRNA7 (cholinergic receptor nicotinic alpha 7 subunit)
- CHRND (cholinergic receptor nicotinic delta subunit)
- LYNX1 (Ly6/neurotoxin 1)
- CHRNA2 (cholinergic receptor nicotinic alpha 2 subunit)
- CHRNB3 (cholinergic receptor nicotinic beta 3 subunit)
- CHRNB4 (cholinergic receptor nicotinic beta 4 subunit)
- ATP2B4 (ATPase plasma membrane Ca2+ transporting 4)
- LY6E (lymphocyte antigen 6 family member E)
- ROCK2 (Rho associated coiled-coil containing protein kinase 2)
- PSCA (prostate stem cell antigen)
- CHRNB1 (cholinergic receptor nicotinic beta 1 subunit)
- SLURP2 (secreted LY6/PLAUR domain containing 2)
- LY6S (lymphocyte antigen 6 family member S)
